arginyl-tRNA aminoacylation
Bos taurus, Gene Ontology annotations

The process of coupling arginine to arginyl-tRNA, catalyzed by arginyl-tRNA synthetase. The arginyl-tRNA synthetase is a class-I synthetase. The activated amino acid is transferred to the 2'-OH group of an alanine accetping tRNA. The 2'-O-aminoacyl-tRNA will ultimately migrate to the 3' position via transesterification.

Identifier: GO:0006420
Parent terms: is a tRNA aminoacylation for protein translation
Aspect: biological process
Evidence codes: IEA electronic annotation; ISS sequence or structural similarity

Genes annotated directly (3):
- DALRD3 (DALR anticodon binding domain containing 3): involved in, IEA
- RARS1 (arginyl-tRNA synthetase 1): involved in, IEA; ISS
- RARS2 (arginyl-tRNA synthetase 2, mitochondrial): involved in, IEA
